Organism: Homo sapiens
Source: Enrichr library ProteomicsDB 2020
Set type: proteins with high abundance in a cell line or tissue by mass spectrometry
Resource: https://www.proteomicsdb.org/

Genes (550):
ABCD3, ABI2, ACAD11, ACBD7, ACTL6A, ACTR1A, ACTR6, ADCK1, ADI1, ADSS2, AFF4, AGO3, AGPAT4, AHDC1, AKTIP, ALDH1A2, ALG8, ALKBH1, ALKBH2, ALKBH3, ALYREF, AMMECR1, ANAPC13, ANK2, AP3D1,
AP3M2, APBB1, ARHGAP39, ARHGAP5, ARNT, AS3MT, ASRGL1, ASXL2, ATF2, ATP6V1B2, BAIAP2L1, BAP1, BARD1, BCAS2, BCL9, BCOR, BRMS1L, BSDC1, BTF3L4, C15orf40, C1orf50, C1orf52, C2orf69, C9orf40, CA2,
CA8, CADM1, CAMK1, CAND2, CASZ1, CBFA2T2, CBX5, CBX6, CCNL2, CCT2, CCT3, CCT4, CCT5, CCT6A, CCT7, CCT8, CDAN1, CDC45, CDK16, CDK4, CDKN2C, CDR2, CENPU, CEP78, CHAC2,
CHAF1A, CHD2, CHD7, CHD9, CHN1, CHST14, CIRSR, CKB, CLSPN, CNIH4, CNOT4, COQ3, COX7A2, CPVL, CRCP, CRTC2, CRTC3, CSNK2A1, CTH, CTNNAL1, CTPS1, CUEDC1, DCP1A, DCTPP1, DDX39B,
DDX59, DESI1, DHFR, DHX30, DHX9, DICER1, DMXL2, DNAJC6, DNM3, DOCK4, DROSHA, DUS3L, DVL2, DYNC2H1, DYNC2LI1, EAPP, EDC4, EIF1AX, EIF3D, EIF4A3, EIF4EBP1, ELOC, ELP1, ELP6, EMG1,
EPB41L3, EPB41L5, ERCC2, ERGIC2, ESCO2, ESRRA, EVI5, EVI5L, EXOC6, FAIM, FAM50A, FARP2, FBXL12, FBXO11, FBXO30, FBXO9, FBXW11, FCER1G, FERRY3, FHIP1B, FIGNL1, FIRRM, FKBPL, FOXO3, FRA10AC1,
FSD1, GAB1, GABARAP, GAMT, GART, GCFC2, GDI1, GDPD1, GDPGP1, GEMIN7, GINS4, GNA11, GORASP1, GPATCH1, GPN2, GPSM1, GSK3A, GTF2H5, GTF2IRD1, GTF3C6, GTPBP8, HACD3, HAUS2, HAUS3, HAUS6,
HCFC2, HDAC2, HDAC8, HEXIM1, HIGD2A, HLCS, HMG20A, HNRNPD, HNRNPH1, HNRNPH2, HNRNPL, HNRNPR, HNRNPU, HOMER1, HSPBP1, IFRD2, IFT140, IFT172, IFT27, IFT46, IFT57, IFT81, ILF2, ILF3, IMPDH1,
INA, ING3, INO80C, IPO13, IRAK1, ISYNA1, ITFG2, ITGB8, JADE3, JMY, JPH1, JUN, KAT2A, KATNA1, KATNB1, KCTD15, KDM6A, KHDRBS3, KIF1B, KIFBP, KLC2, LANCL2, LATS1, LIN37, LIN9,
LMTK2, LRRC42, LSM1, LSM2, LSM4, LSM5, LTA4H, LTN1, LYSMD1, LYST, MACROH2A2, MAF1, MAGOH, MANSC1, MAP3K2, MAP7D2, MAPK1, MAPK1IP1L, MAPK8, MAPK9, MAZ, MBTD1, MCM2, MCTS1, MDC1,
MED16, MELK, MKLN1, MMACHC, MMS22L, MPDU1, MPDZ, MPI, MRPL16, MRPL4, MRPL40, MRPS17, MRPS30, MRTO4, MSI1, MTRF1L, MTX3, MYBL2, MZT1, NAA16, NAA38, NAT14, NBEA, NCKAP1, NCOA2,
NDEL1, NDUFA11, NDUFA5, NDUFA8, NDUFC2, NEFL, NEFM, NGRN, NIN, NISCH, NKAP, NKIRAS1, NONO, NR2F6, NSD3, NSMAF, NUBP2, NUDT15, NUDT19, NUP43, NXT1, OCRL, OIP5, ORC1, OSBPL11,
OSBPL6, OTUD5, PA2G4, PABIR2, PABPC4, PANK1, PAPOLG, PARP1, PARP2, PAXIP1, PCGF6, PDCD2, PDCD5, PDE3B, PDE4DIP, PDHB, PDLIM3, PDSS1, PHAF1, PHF21A, PHF6, PIAS1, PIGG, PIGX, PIN1,
PIN4, PKN2, PLEKHG4, PLRG1, PLS3, PM20D2, PMM1, PODXL2, POLE, POLE2, POLI, POLR3D, POLR3H, POP5, PPIL4, PPIP5K1, PPM1L, PPP1R13B, PPP1R14C, PPP2R1A, PPP2R2A, PRDX4, PRKD1, PRMT1, PRPF19,
PSMB4, PSMD11, PSMD14, PSMG4, PTPN13, PTPRS, PTS, PUM1, R3HCC1, R3HDM4, RAD51C, RAD54L2, RALGPS2, RAVER1, RBBP7, RBL2, RBM15B, RBM42, RBM8A, RCC1, RCCD1, RCE1, REST, RFXANK, RGL2,
RIOK2, RNF126, RNF13, RNF220, RNF7, RPA3, RPAP2, RPF1, RPL12, RPL13A, RPL23A, RPL26L1, RPL3, RPL30, RPL5, RPL9P8, RPP14, RPS12, RPS2, RPS26, RPS27L, RPS3A, RPS5, RPS8, RPTOR,
RSBN1L, RSPRY1, RUVBL1, RUVBL2, SAE1, SAMD4B, SAV1, SBF2, SCAP, SCML2, SCRN3, SDHD, SEC23A, SEC61G, SECISBP2, SENP2, SENP6, SEPHS2, SEPTIN3, SERGEF, SESN2, SETD1B, SF3A3, SFR1, SGK3,
SGTB, SHPRH, SIK2, SIK3, SIRAL2, SKIC8, SKP2, SLC31A1, SLFN11, SMG5, SNAP47, SNAPC1, SNRNP200, SNRNP40, SNX30, SNX4, SNX7, SPC24, SPHK2, SREBF2, SRM, SRSF8, SRSF9, STARD3, STEAP2,
STRAP, STUB1, SUFU, SUGP2, SUMO1, SUPT3H, SUPT5H, SUPT7L, SYAP1, SYNJ1, TAB2, TADA1, TADA2B, TAF2, TAF4, TAF5L, TAF6, TARBP1, TARS3, TBC1D24, TBCE, TBCEL, TBX3, TCP1, TFAP2A,
THAP12, THOC3, THOC6, TMEM115, TMEM161A, TMEM161B, TMEM259, TMEM38B, TNRC6B, TNRC6C, TOMM40, TOPBP1, TP53, TP53BP2, TPCN1, TRAF7, TRERF1, TRIM28, TRMT1, TRMT13, TRMT2B, TSEN54, TSPAN13, TSR2, TTC13,
TTC14, TTC28, TTC7B, TUBGCP2, TUBGCP5, TUT4, TXN2, TYW5, U2AF2, UBA2, UBE2J2, UBE2L3, UBTD2, UBXN6, UHRF1, ULK3, UNG, UNK, UPRT, URGCP, USP1, VPS13B, WASF1, WASL, WDR12,
WDR20, WDR41, WDR47, WDR73, WDSUB1, WDTC1, WIPI2, XPA, YBEY, YPEL5, YTHDC2, ZBTB10, ZBTB2, ZBTB25, ZBTB35, ZFTRAF1, ZFYVE16, ZFYVE9, ZHX1, ZNF326, ZNF503, ZNF644, ZNF768, ZNHIT6, ZYG11B

Gene set: Renal HEK-293 BTO:0000007 HEK293 R3
